Vascular Endothelial cell:Placenta
Homo sapiens, Enrichr library CellMarker Augmented 2021

Set type: marker genes of a cell type
Resource: http://biocc.hrbmu.edu.cn/CellMarker/

Genes (99):
- A2M (alpha-2-macroglobulin)
- ACKR1 (atypical chemokine receptor 1 (Duffy blood group))
- ACVRL1 (activin A receptor like type 1)
- ADCY4 (adenylate cyclase 4)
- ADGRF5 (adhesion G protein-coupled receptor F5)
- ADGRL4 (adhesion G protein-coupled receptor L4)
- ADH1B (alcohol dehydrogenase 1B (class I), beta polypeptide)
- APLNR (apelin receptor)
- APOL3 (apolipoprotein L3)
- AQP1 (aquaporin 1 (Colton blood group))
- ARHGEF15 (Rho guanine nucleotide exchange factor 15)
- BCL6B (BCL6B transcription repressor)
- C1QA (complement C1q A chain)
- C1QB (complement C1q B chain)
- C1QC (complement C1q C chain)
- C2CD4B (C2 calcium dependent domain containing 4B)
- C7 (complement C7)
- CALCRL (calcitonin receptor like receptor)
- CCL14 (C-C motif chemokine ligand 14)
- CCL19 (C-C motif chemokine ligand 19)
- CCL21 (C-C motif chemokine ligand 21)
- CD163 (CD163 molecule)
- CD34 (CD34 molecule)
- CD93 (CD93 molecule)
- CDH5 (cadherin 5)
- CFH (complement factor H)
- CLDN5 (claudin 5)
- CLEC10A (C-type lectin domain containing 10A)
- CLEC14A (C-type lectin domain containing 14A)
- CLEC1A (C-type lectin domain family 1 member A)
- CLEC3B (C-type lectin domain family 3 member B)
- CMKLR1 (chemerin chemokine-like receptor 1)
- COX4I2 (cytochrome c oxidase subunit 4I2)
- CPA3 (carboxypeptidase A3)
- CSF1R (colony stimulating factor 1 receptor)
- CXCL9 (C-X-C motif chemokine ligand 9)
- CYYR1 (cysteine and tyrosine rich 1)
- DPT (dermatopontin)
- ECSCR (endothelial cell surface expressed chemotaxis and apoptosis regulator)
- EMCN (endomucin)
- ENG (endoglin)
- ERG (ETS transcription factor ERG)
- ESAM (endothelial cell adhesion molecule)
- FABP4 (fatty acid binding protein 4)
- FGD5 (FYVE, RhoGEF and PH domain containing 5)
- FHL5 (four and a half LIM domains 5)
- FLT1 (fms related receptor tyrosine kinase 1)
- FOLR2 (folate receptor beta)
- FPR3 (formyl peptide receptor 3)
- GGT5 (gamma-glutamyltransferase 5)
- GIMAP4 (GTPase, IMAP family member 4)
- GIMAP6 (GTPase, IMAP family member 6)
- GIMAP8 (GTPase, IMAP family member 8)
- GJA4 (gap junction protein alpha 4)
- GPIHBP1 (glycosylphosphatidylinositol anchored high density lipoprotein binding protein 1)
- GPR4 (G protein-coupled receptor 4)
- ICAM1 (intercellular adhesion molecule 1)
- KDR (kinase insert domain receptor)
- LILRB5 (leukocyte immunoglobulin like receptor B5)
- LRRC32 (leucine rich repeat containing 32)
- LYVE1 (lymphatic vessel endothelial hyaluronan receptor 1)
- MGP (matrix Gla protein)
- MMRN1 (multimerin 1)
- MMRN2 (multimerin 2)
- MRC1 (mannose receptor C-type 1)
- MS4A4A (membrane spanning 4-domains A4A)
- MS4A6A (membrane spanning 4-domains A6A)
- MYCT1 (MYC target 1)
- MYH11 (myosin heavy chain 11)
- NOTCH4 (notch receptor 4)
- PCDH12 (protocadherin 12)
- PECAM1 (platelet and endothelial cell adhesion molecule 1)
- PLVAP (plasmalemma vesicle associated protein)
- PODN (podocan)
- RAMP3 (receptor activity modifying protein 3)
- REM1 (RRAD and GEM like GTPase 1)
- RHOJ (ras homolog family member J)
- RNASE1 (ribonuclease A family member 1, pancreatic)
- ROBO4 (roundabout guidance receptor 4)
- SCARF1 (scavenger receptor class F member 1)
- SELE (selectin E)
- SELP (selectin P)
- SERPING1 (serpin family G member 1)
- SHE (Src homology 2 domain containing E)
- SIGLEC1 (sialic acid binding Ig like lectin 1)
- SLCO2B1 (solute carrier organic anion transporter family member 2B1)
- SOX17 (SRY-box transcription factor 17)
- STAB1 (stabilin 1)
- TDRD10 (tudor domain containing 10)
- TEK (TEK receptor tyrosine kinase)
- TIE1 (tyrosine kinase with immunoglobulin like and EGF like domains 1)
- TMEM176A (transmembrane protein 176A)
- TMEM176B (transmembrane protein 176B)
- TNS1 (tensin 1)
- TPSAB1 (tryptase alpha/beta 1)
- VCAM1 (vascular cell adhesion molecule 1)
- VSIG4 (V-set and immunoglobulin domain containing 4)
- VWF (von Willebrand factor)
- ZNF366 (zinc finger protein 366)
